# oxidoreductase activity, acting on the aldehyde or oxo group of donors, NAD or NADP as acceptor

Organism: Saccharomyces cerevisiae S288C
Source: Gene Ontology annotations
Aspect: molecular function
Evidence codes: IEA electronic annotation

Catalysis of an oxidation-reduction (redox) reaction in which an aldehyde or ketone (oxo) group acts as a hydrogen or electron donor and reduces NAD or NADP.

Genes annotated directly: enables, IEA (5):
- ARG56 (bifunctional acetylglutamate kinase/N-acetyl-gamma-glutamyl-phosphate reductase)
- HOM2 (aspartate-semialdehyde dehydrogenase)
- TDH1 (glyceraldehyde-3-phosphate dehydrogenase (phosphorylating) TDH1)
- TDH2 (glyceraldehyde-3-phosphate dehydrogenase (phosphorylating) TDH2)
- TDH3 (glyceraldehyde-3-phosphate dehydrogenase (phosphorylating) TDH3)

Further genes annotated to more specific terms (18):
ALD2, UGA2, PUT2, HFD1, YGL039W, YNL134C, OSI1, YDR541C, MSC7, ALD4, ALD5, YDL124W, PRO2, YKL107W, ALD3, YLL056C, LYS2, ALD6

Identifier: GO:0016620
Parent terms: is a oxidoreductase activity, acting on the aldehyde or oxo group of donors
Child terms with annotated genes: N-acetyl-gamma-glutamyl-phosphate reductase (NADP+) activity (1); aldehyde dehydrogenase [NAD(P)+] activity (16); aspartate-semialdehyde dehydrogenase (NADP+) activity (1); glutamate-5-semialdehyde dehydrogenase (NADP+) activity (1); acetaldehyde dehydrogenase (acetylating, NAD+) activity (1); succinate-semialdehyde dehydrogenase [NAD(P)+] activity (1); glyceraldehyde-3-phosphate dehydrogenase (phosphorylating, [NAD(P)+] ) activity (3); alpha-ketoester reductase (NADP+) activity (1)
